# P7.ppp

Organism: Caenorhabditis elegans
Source: Alliance of Genome Resources curated wild-type expression

post-embryonic cell of pedigree P7.ppp

Genes expressed here (29):
- dep-1 (Receptor-type tyrosine-protein phosphatase dep-1): (Nematoda Life Stage, in situ reporter) PMID:15901674
- egl-18 (Putative transcription factor egl-18): (Nematoda Life Stage, in situ reporter) PMID:12399309; (Nematoda Life Stage, in situ reporter) PMID:14975731
- dre-1 (F-box domain-containing protein;F-box protein dre-1): (Nematoda Life Stage, in situ reporter) PMID:17336909
- smp-1 (Sema domain-containing protein;Semaphorin-1A): (Nematoda Life Stage, in situ reporter) PMID:15936335
- alx-1 (Apoptosis-linked gene 2-interacting protein X 1): (Nematoda Life Stage, in situ reporter) PMID:16236769
- let-765 (Protein strawberry notch homolog): (Nematoda Life Stage, in situ reporter) PMID:20230814
- mir-84 (ncRNA): (Nematoda Life Stage, in situ reporter) PMID:15766527
- eor-1 (C2H2-type domain-containing protein;Zinc finger protein): (Nematoda Life Stage, in situ reporter) PMID:12130541
- ect-2 (Protein ECT2): (Nematoda Life Stage, in situ reporter) PMID:16170304
- plx-1 (Sema domain-containing protein): (Nematoda Life Stage, in situ reporter) PMID:15936335; (Nematoda Life Stage, in situ reporter) PMID:11959816
- daf-12 (Nuclear hormone receptor HR3;Nuclear hormone receptor family member daf-12): (Nematoda Life Stage, in situ reporter) PMID:10859169
- vang-1 (Vang-like protein): (Nematoda Life Stage, in situ reporter) PMID:18724937
- sur-2 (Mediator of RNA polymerase II transcription subunit 23): (Nematoda Life Stage, in situ reporter) PMID:7557379
- cdf-1 (Cation diffusion facilitator family protein 1;Zinc transporter 1): (Nematoda Life Stage, in situ reporter) PMID:12015965
- cki-2 (Cyclin-dependent kinase inhibitor domain-containing protein): (Nematoda Life Stage, in situ reporter) PMID:19597327
- lin-36 (Protein lin-36): (Nematoda Life Stage, in situ reporter) PMID:10393123
- mom-2 (Protein mom-2): (Nematoda Life Stage, in situ reporter) PMID:16930586
- eor-2 (EOR-2): (Nematoda Life Stage, in situ reporter) PMID:12130541
- sel-2 (Putative neurobeachin homolog): (Nematoda Life Stage, in situ reporter) PMID:17215302
- mab-5 (Homeobox protein mab-5): (Nematoda Life Stage, immunohistochemistry) PMID:8103754
- cwn-2 (Protein Wnt-2): (Nematoda Life Stage, in situ reporter) PMID:16930586
- egl-17 (uncharacterized protein): (Nematoda Life Stage, in situ reporter) PMID:9463355
- dab-1 (PID domain-containing protein): (Nematoda Life Stage, in situ reporter) PMID:14630941
- ceh-20 (Homeobox protein ceh-20): (Nematoda Life Stage, in situ reporter) PMID:17084835
- ddb-1 (DNA damage-binding protein 1): (Nematoda Life Stage, in situ reporter) PMID:17145765
- lin-25 (Protein lin-25): (Nematoda Life Stage, immunohistochemistry) PMID:9806929
- lst-5 (C2H2-type domain-containing protein): (Nematoda Life Stage, in situ reporter) PMID:28041904
- lin-17 (Frizzled-4): (Nematoda Life Stage, in situ reporter) PMID:8804313
- eps-8 (SAM domain-containing protein;SH3 domain-containing protein): (Nematoda Life Stage, in situ reporter) PMID:16688213; (Nematoda Life Stage, immunohistochemistry) PMID:16688213

Identifier: WBbt:0007266
Parent terms: is a post-embryonic cell
